Organism: Homo sapiens
Source: Rat Genome Database disease ontology annotations
Evidence codes: EXP inferred from experiment; IAGP association of genotype and phenotype; IDA direct assay; IEP expression pattern

Genes annotated directly (11):
- MBL2 (mannose binding lectin 2): IEP PMID:21327568
- CD36 (CD36 molecule (CD36 blood group)): IDA PMID:21255096
- CAST (calpastatin): IDA PMID:16314468
- CD40LG (CD40 ligand): IEP PMID:17531537
- HLA-DRB1 (major histocompatibility complex, class II, DR beta 1): IAGP PMID:18780165 | susceptibility, IAGP PMID:9347787
- HLA-DQA1 (major histocompatibility complex, class II, DQ alpha 1): IAGP PMID:18780165
- CD40 (CD40 molecule): IDA PMID:21255096
- CAT (catalase): IEP PMID:22738420
- HLA-DQB1 (major histocompatibility complex, class II, DQ beta 1): IAGP PMID:18780165
- IL2 (interleukin 2): IDA PMID:6432916
- C3 (complement C3): EXP from CTD PMID:74171

Further genes annotated to more specific terms (2):
DSG3, ATP2C1

Disease: pemphigus
An autoimmune disease of skin and connective tissue that is characterized by blistering of the outer layer of the skin and mucous membranes (mouth, nose, throat, eyes, and genitals), causing lesions and blisters that are easily ruptured.
Identifier: DOID:9182
Parent terms: is a autoimmune disease of skin and connective tissue; is a bullous skin disease
Child terms with annotated genes: Hailey-Hailey disease (1); pemphigus vulgaris (2)
